Gene set: PMC11240421__F13
Species: Homo sapiens
Database: Harmonizome dataset PFOCR Pathway Figure Associations 2024
Description: CK1A interplay in the NFKB pathway (Pathway Figure Optical Character Recognition, )
Study: PMC11240421
Link: https://pfocr.wikipathways.org/figures/PMC11240421__F13.html
Set type: pathway
Association: protein-pathway associations extracted from figures in published literature
Measurement: association by literature curation

Genes (17):
TAB3, SPATA2, TRAF6, RIPK1, CYLD, TRAF5, TRADD, IRAK1, TAB2, OTULIN, IRAK4, TRAF2, RELA, MYD88, MALT1, BCL10, YBX1
